Organism: Rattus norvegicus
Source: Gene Ontology annotations
Aspect: biological process
Evidence codes: IBA biological aspect of ancestor; IDA direct assay

Genes annotated directly (1):
- Acads (acyl-CoA dehydrogenase short chain): involved in, IDA PMID:3968063; IBA

GO term: butyrate catabolic process
The chemical reactions and pathways resulting in the breakdown of butyrate, the anion of butyric acid.
Identifier: GO:0046359
Synonyms: butanoic acid breakdown; butanoic acid catabolic process; butanoic acid catabolism; butanoic acid degradation; butyrate breakdown; butyrate catabolism
Parent terms: is a butyrate metabolic process; is a short-chain fatty acid catabolic process
